Organism: Homo sapiens
Source: Enrichr library PFOCR Pathways 2023
Set type: genes read from a pathway figure of a published paper
Resource: https://pfocr.wikipathways.org/

Genes (12):
- ATF2 (activating transcription factor 2)
- GAB1 (GRB2 associated binding protein 1)
- ICAM1 (intercellular adhesion molecule 1)
- IGF1 (insulin like growth factor 1)
- KLF2 (KLF transcription factor 2)
- LSS (lanosterol synthase)
- MTOR (mechanistic target of rapamycin kinase)
- NLRP3 (NLR family pyrin domain containing 3)
- PECAM1 (platelet and endothelial cell adhesion molecule 1)
- TGFB1 (transforming growth factor beta 1)
- TNF (tumor necrosis factor)
- VCAM1 (vascular cell adhesion molecule 1)

Gene list: PMC5421515 F1
Study: PMC5421515
